Cleidocranial Dysplasia
Homo sapiens, DisGeNET, all sources

UMLS: C0008928
Class: Disease or Syndrome

Score 0.3 or more (2):
RUNX2, RYR1

Score 0.1 to 0.3 (2):
CEBPB, RNF146

Score below 0.1, mostly text-mined (48):
SLC26A3, BTF3P11, TNFRSF11B, LMNA, TNFSF11, ALDH2, BMP6, RUNX1, CREBBP, DSPP, EIF4E, ELANE, FGFR1, IBSP, IGFBP2, IL17A, MSX2, MYC, MYL3, NELL1, PRKN, PIN1, POU5F1, PRKAA1, PRKAA2,
PRKAB1, OPN1LW, SCN5A, SLC22A3, SOX9, STK11, TBX1, TCF7, TNFRSF11A, ADAMTS13, SIRT1, PHGDH, TNNI3K, PAG1, PCBP4, RPTOR, MUL1, CBLL2, DRC5, MIR185, MIR31, POU5F1P3, POU5F1P4
